progressive leukoencephalopathy with ovarian failure
Homo sapiens, Alliance of Genome Resources disease annotations

An leukodystrophy characterized by loss of motor and cognitive skills, usually with onset in young adulthood, that has material basis in compound heterozygous mutation in the AARS2 gene on chromosome 6p21.

Identifier: DOID:0070396
Synonyms: LKENP
Parent terms: is a autosomal recessive disease; is a leukodystrophy; is a ovarian disease; is a Leukoencephalopathies
Evidence codes: IAGP association of genotype and phenotype

Associated genes (1):
- AARS2 (alanyl-tRNA synthetase 2, mitochondrial): implicated, IAGP
